catalase activity (GO:0004096)
Homo sapiens, miEAA, GO Annotations indirect mature

microRNAs (15):
hsa-let-7b-5p, hsa-miR-124-3p, hsa-miR-1255a, hsa-miR-1255b-5p, hsa-miR-155-5p, hsa-miR-181b-5p, hsa-miR-30a-5p, hsa-miR-30b-5p, hsa-miR-3165, hsa-miR-5187-5p, hsa-miR-6134, hsa-miR-6880-5p, hsa-miR-7847-3p, hsa-miR-7854-3p, hsa-miR-8071
